Factor: Hsp83 (Heat shock protein 83)
Organism: Drosophila melanogaster
Source: ChIP-Atlas target genes
Method: ChIP-seq peaks within 1 kb of the transcription start site, averaged over public experiments; at most 1,000 genes are listed

Genes ranked by mean peak score (1000):
dpr18, CG12395, eyg, Timp, elav, ap, ome, CG13476, mub, Toll-7, nub, knrl, Sox21b, upd2, Drgx, Dys, cnc, Mp, CG42747, sgll, CG43693, CG2993, CG30278, kni, vn,
Src64B, HDAC1, CG31612, CG2246, CG34299, smp-30, jvl, ZnT41F, chrb, Idh3a, CoRest, QC, Ptx1, Edg84A, cad, dpp, svp, caup, LanB2, Jheh2, CG2224, CDase, H15, CG9338, mtgo,
Imp, Abd-B, pbl, CG8281, Der-1, lbe, alpha-Est8, bab2, elB, mfr, Tsp66E, CG7737, tey, tx, caps, Npc2b, Tpst, CG46311, Gycbeta100B, bark, CG8925, Esyt2, fd96Cb, vg, Mad,
prage, miple2, Adar, CG31279, Fntb, Hsp70Bc, CG2875, AstA-R1, eya, Nha2, Cys, CG8066, Ncc69, ringer, dnc, CG3939, Btk, ss, peg, z, boi, lz, c11.1, speck, CG5455,
Hil, CG9945, CG43844, Best1, Gli, CG3793, CG13917, CG13896, AMPdeam, Myc, grn, Octbeta2R, cora, ORY, GstE12, ena, CG32195, L, Obp99b, Ntan1, Hsp70Bbb, lab, ctrip, Pak, Meltrin,
CG8306, Cftr, FER, Sf3a1, Irc, dlp, RecQ5, Ugt302C1, KP78b, KP78a, Hsp70Ba, Mef2, LManII, LManI, Cdk4, opa, Tep2, Lam, Hel25E, Mpcp2, CG43246, SoxN, wb, vir-1, Tpi,
Jupiter, Plp, Optix, cher, DIP-epsilon, CG13982, CG46385, C15, tun, CG8249, CG43245, Pax, shot, Cyt-b5-r, CG31674, CG17928, sick, CG5707, slp1, nolo, CG14982, CG10863, CG1532, CG44403, trh,
mthl5, rho, mib1, Rcd2, p38b, mRpS6, Cip4, CG9008, CG31145, Or71a, Lac, fwd, CG42709, bnl, Naa35, CG15629, fng, nrv2, edl, Gbs-70E, rib, Tollo, Pde11, CG3358, Dscam1,
Tsp42Ea, CG30159, Arc1, sr, neur, unc-5, Nadk1a, CG13306, Ac76E, Gdap2, Cyp9f3, aralar1, glob1, Sema1a, CG31038, Dr, CG2991, CG3894, CG12848, AcCoAS, vvl, CG31075, Wdr62, Rubicon, pxb,
Hsp70Bb, Myo31DF, CG6094, mfas, Nplp2, Msp300, Fuca, CG15611, CG11714, Thor, CG6293, SpdS, Calr, CG11883, dbr, peo, CG12744, PAN3, Cyp6a9, Cyp6a20, CG32486, en, Oscillin, IM18, Eglp1,
Dfd, CG43209, CG10332, ec, Cyp18a1, zormin, SLC5A11, CG8419, kuz, B4, CG43711, Pka-R2, CG12128, Pepck1, CG45087, Ser, wgn, Itpr, robo2, kek1, Pde8, CG8034, HemK1, D2hgdh, Sur-8,
CG34279, CG32301, CG31698, CG15404, pyd, ctp, betaTub60D, otp, bero, CG14400, inv, CenG1A, CG42814, CG42813, chinmo, CG15097, CG15082, Hsp26, sdk, Shrm, CG2201, CG14322, ro, T48, Tep3,
Svil, ems, abd-A, Sfp26Ad, Gpdh1, Reg-5, mura, TM4SF, toy, sowah, glec, NLaz, Mob2, noc, nemy, mTTF, sens-2, SNF4Agamma, Gadd45, Exn, et, CG43867, wit, Tl, E23,
yuri, Smyd4-3, sqz, CG11964, sima, dve, mim, Lrch, CheB42c, CLIP-190, Spn42Da, CG11791, RpL7-like, JhI-21, CG34164, CG4496, tna, PGRP-LA, mid, Rgl, Cnx99A, ftz-f1, for, Mtpalpha, CG33453,
retn, Hsp110, CG32032, tai, hdly, Sam-S, RpS28a, MtnA, Mgat2, CG8500, Axn, Idh, CG6006, CG1640, Pex1, Idgf3, stwl, bbg, CG3919, CG3407, twit, Cyp4e2, GLS, Doc1, mbc,
Nup98-96, l(2)k09913, CG42663, lama, CG46456, RpL37A, Eip78C, CG14253, mei-P26, Atpalpha, CG1092, dup, SRPK, CG4259, p130CAS, Socs36E, CG17681, rdx, Spn28Db, Src42A, scaf, wg, Pits, CheA56a, CG30122,
RabGGTa, PGRP-LF, CG42524, Srrm234, CG7974, CG11444, upd3, Phs, numb, jdp, aus, CHKov1, Glyp, TER94, CG13192, Nsf2, N, rgn, Elp6, mthl14, E(bx), Dic1, CG9436, CG3860, chn,
wnd, sv, Gp150, cpo, LpR2, CG9932, mfrn, Gp93, CG10527, E5, CG33170, CG33169, shn, a, IP3K1, Gapdh2, CG46398, Trf2, CG31729, ATP8A, bun, PAN2, Naprt, KrT95D, GstE3,
AIMP1, cact, Ziz, Obp28a, CG4278, CG9920, milt, PRL-1, CG46309, ttk, MP1, CG30195, CG2852, spz, gsb, CG13300, Idgf6, out, Tdg, Pur-alpha, CG1998, alpha-Est10, RpS11, mdy, Sp212,
Nrt, Ptp10D, Slob, CG10947, mtd, Ugt35C1, lace, Ugt35A1, raw, CG4238, Traf4, Rop, Ras64B, CG18545, vig, dac, bchs, Wdr92, Sar1, RhoL, Prestin, ACOX1, cv-d, Strica, kn,
Sema5c, Liprin-gamma, Cyp309a1, CG8036, CAP, Pdcd4, Mettl3, Mat1, Hsp83, CG4627, CG14965, AQP, Tig, LRP1, GstO3, Fic, CG14757, mbl, CG6153, CCT4, pum, by, CG13117, CG10600, Dif,
CG7149, Pvf2, Klp98A, Galk, CG5068, wrd, emc, CG1090, eIF4E1, CG9018, ACXD, Samuel, Df31, Ppn, LTV1, CG34033, CG1648, Vha68-2, CG1607, CG10165, Hers, Syt14, Spag1, DCP2, CG9795,
Su(z)2, grh, vari, CG12768, tou, beta-Man, Fkbp59, CG10433, ct, InR, tud, LysB, CycE, Cad96Ca, CG13654, Dad, CG7530, dco, ash2, gol, PDZ-GEF, CG1142, trbd, dmt, RpL26,
Mmp2, CG3902, Ufc1, CG8389, CG43658, Nepl20, Nepl19, Hml, CG31928, ssp3, Nup93-1, PolA2, Clic, CG31064, lbl, GILT1, Cisd2, Brd8, nclb, fok, CG30016, CG30015, scro, lute, capu,
bi, CG17834, mab-21, dsx, Rdh1, CAHbeta, eIF2Bepsilon, Tlk, Spn88Ea, RpL30, Rala, Ocrl, CG42324, CG32267, CG14971, fz, Sec24CD, Nuak, Nplp4, Ppa, Alh, Ndae1, CG31493, Pino, TAF1B,
Invadolysin, CG7120, CG32117, CG12520, rgr, Lnpk, CG7920, CG31705, GEFmeso, CG42697, apt, Mec2, Dgp-1, soti, Dyrk2, Chchd3, CG5535, CG12502, inaE, Spn, Oat, CG14207, stau, Spn55B, Gel,
Abl, bcd, Sfxn1-3, Ogdh, CG6345, ci, sut1, slv, EcR, how, CG31909, AOX1, CG34002, Prosap, Mrp4, Sesn, Cyp6a17, Cad87A, CG46429, CG31211, slp2, Etf-QO, Cbl, CG44325, htk,
Cdc14, boca, Vps13, Ugt317A1, Rpe, CG9399, nkd, Fatp3, caly, Tapdelta, Lipt1, CG44242, CG42837, Ptp99A, Psc, Lasp, Dab, CG43954, scyl, mam, Poxm, Eip75B, Pkn, stx, ras,
pyr, lolal, CG12290, nxf4, a6, Xrp1, Nedd4, CG43367, Atet, pnt, snRNP-U1-C, gukh, Gint3, CG42306, CG11788, CG10444, ptc, msl-2, mamo, ND-PDSW, yrt, sra, mrj, kek4, DCTN5-p25,
Bin1, vimar, Smg5, CG30156, CG17002, Ance, Scr, MCU, CG4733, toc, smash, eIF4G2, dap, Gsc, CG5721, CG33111, CG2003, scf, egr, lms, CG6966, CG4267, CG31710, bs, Jasper,
CG15528, Act42A, oc, cno, Snx1, Np, AdamTS-A, dnr1, Mocs1, eIF2A, CG6310, tsh, krimp, rau, oaf, Slh, Pld, E(Pc), CycA, ps, CG17746, fbp, SCaMC, Hnf4, Dek,
yem, sgg, heph, Ctl2, Set2, Reck, Pdp1, Mnn1, CG13868, Spt20, Doc2, Ptpmeg2, CG9171, CG8927, mlt, exex, Nepl4, CecC, CG42329, CG15784, CG44001, CG44000, CG42354, CG42353, CG33995,
CG31650, CD98hc, tgo, alph, Snp, Galt, CG31041, Cdc6, Ae2, tacc, ast, Sarm, S, PRAS40, Fer2LCH, Fer1HCH, tex, Trx2, Cam, CG9289, chb, alpha-Catr, Or9a, Neb-cGP, CG30389,
CG16787, nebu, mirr, CG34199, CG1927, CG16868, msi, dl, mod(mdg4), Snx27, CG17544, CG18766, CG13912, CG12236, RpS21, CtsB, amrt, blot, IntS6, Rtel1, ham, Inos, cu, Vps33B, Hacd2,
Fur1, CstF50, Cirl, CG8642, CG12986, CG11563, CG11360, cib, Tango9, Ccdc85, CPT2, CG9175, M7BP, CG10561, yps, kraken, GstS1, CG4291, CG3036, Rsbp15, CG4860, CG31886, roq, mtSSB, klar,
galectin, alphaSnap, Naam, mRpL1, Unc-115a, Tbc1d15-17, Piezo, CG9626, CG11617, Acbp1, sd, p, Nelf-A, CG3337, Oatp74D, CG6333, esc, CG5151, tau, su(r), CG42810, Cipc, CG3548, ATPsynF, tow,
drongo, CG14085, Aldh7A1, jp, PlexB, Hr3, CG46321, CG30380, CG30379, CG30046, stc, rdog, CG4853, CG11050, Tm1, Pka-C3, H, GXIVsPLA2, Mnr, Sec61alpha, Daxx, CG7458, CG5886, CG3961, CG33090,
CG14545, CG10365, CG9630, CG31248, LRR, Hex-A, Coq9, CG5835, CG30496, dnt, CG13086, mats, ana2, Nop56, Kpc1, Fam92, CG42542, CG13751, raskol, CG8173, CG5214, CG17734, smg, phtf, Vti1b,
Vha100-2, Strip, RhoGAP71E, Gtpx, CG7656, CG5087, angel, Picot, Cdc27, CG9875, CG3500, trio, Gdh, CG15531, CG13501, CG1146, spri, dally, RpS30, spirit, pasi2, fray, Sap47, Lrr47, Fatp1,
CG12065, Aduk, LKRSDH, CG5946, alphaTub84B, Tailor, HGTX, CG10962, Drp1, CG33229, CG13252, Mondo, cv-2, gudu, CG6426, CG5149, CG31957, CG3009, grau, Vta1, Synj, CG9346, CG7970, CG4174, CG13380
